positive regulation of gastro-intestinal system smooth muscle contraction
Homo sapiens, Gene Ontology annotations

Any process that activates or increases the frequency, rate or extent of gastro-intestinal system smooth muscle contraction.

Identifier: GO:1904306
Synonyms: up regulation of gastro-intestinal system smooth muscle contraction; up-regulation of gastro-intestinal system smooth muscle contraction; upregulation of gastro-intestinal system smooth muscle contraction
Parent terms: is a positive regulation of smooth muscle contraction; is a regulation of gastro-intestinal system smooth muscle contraction
Regulates: positively regulates gastro-intestinal system smooth muscle contraction
Child terms with annotated genes: positive regulation of stomach fundus smooth muscle contraction (1); positive regulation of pyloric antrum smooth muscle contraction (1); positive regulation of colon smooth muscle contraction (1); positive regulation of small intestine smooth muscle contraction (3)
Aspect: biological process
Evidence codes: IBA biological aspect of ancestor; IEA electronic annotation; IMP mutant phenotype

Genes annotated directly (2):
- GHRL (ghrelin and obestatin prepropeptide): involved in, IEA
- SPX (spexin hormone): involved in, IMP (occurs in stomach) PMID:17284679; IBA

Further genes annotated to more specific terms (3):
- NMU (neuromedin U)
- KIT (KIT proto-oncogene, receptor tyrosine kinase)
- GHSR (growth hormone secretagogue receptor)
